Organism: Gallus gallus
Source: Gene Ontology annotations
Aspect: molecular function
Evidence codes: IEA electronic annotation

Genes annotated directly (1):
- LRAT (lecithin retinol acyltransferase (phosphatidylcholine--retinol O-acyltransferase)): enables, IEA

Further genes annotated to more specific terms (2):
CPT1A CPT2

GO term: O-palmitoyltransferase activity
Catalysis of the transfer of a palmitoyl group to an oxygen atom on the acceptor molecule.
Identifier: GO:0016416
Parent terms: is a palmitoyltransferase activity
Child terms with annotated genes: carnitine O-palmitoyltransferase activity (2)
